Organism: Arabidopsis thaliana
Source: AGRIS AtRegNet (part 4 of 5)

DAP-seq targets, PMID 27203113, continued:
SERAT2;2, RSL4, CA2, AT3G07010, AT4G05495, AT2G17920, AT3G17580, AT5G06278, CYP71B22, AT2G45750, AT5G22200, DL1, AT2G09860, AT5G10540, AT5G24775, ATGLR1.2, AT3G45755, NRT2.6, AT2G22960, AT4G03680, AT1G50020, AT2G10557, AT3G56390, AT1G03030, EDA32,
AT1G43665, WRKY56, AT3G17120, AT1G42220, AT3G22260, AT2G44800, AT4G33100, AT3G03550, AT3G24600, AT3G45840, AT3G25630, AT4G19920, TOM40, CKX1, ZFN3, PRXCA, AT3G07070, OEP37, RRF, IAA18, TDR1, AT1G33300, AT2G22426, AT5G23370, AT2G14796,
AT1G36250, AT2G35605, AT2G36854, AT2G10590, AT1G77150, AT1G52857, AT3G27290, MOS7, AT4G11870, AT5G01910, AT5G50370, STOMAGEN, SBH2, AT3G15980, AT4G32440, PRF3, AT4G30600, AT5G56980, CYS1, PIL1, AT1G77660, AT1G34330, AT1G19380, AT1G62450, AT3G11150,
AKR4C10, NPGR2, AT1G30710, AT3G13228, AT2G14070, AT1G02460, AT5G44020, AT5G39770, AT2G28401, ACR1, AT5G39493, AT1G64700, AT1G73400, AT1G30475, AT4G20470, AT4G20160, AT2G37130, EMB1789, CEJ1, AT4G32820, ELF4-L3, SAC9, AT1G17495, AT3G30183, ELP6,
ROC2, SIP1, RABA6a, AT4G06533, RHD1, SVR1, SLK1, AT5G60710, AT3G47940, AT2G26620, NIMIN-2, CYCD4;2, AT1G54010, AT1G58170, AT5G39530, AT2G47820, AT1G20540, AT4G36791, PIP, AT3G20650, AT4G09100, AT5G46300, AT1G30282, MSRB9, AT2G07090,
AT5G56940, AT5G63490, ACS8, FT, AT1G01490, AT1G55550, AT5G57510, AT1G19490, ASY3, AT4G14990, AT5G66815, AT1G13360, GT18, AT5G27035, RLP35, AT2G34910, AT4G07580, TGA3, PP2CG1, AT3G30835, AT1G19240, VPS26B, MYB59, AT5G38230, AT5G26717,
AT1G76870, AT5G59490, LP1, AT5G11000, AT5G10590, CLE20, AT5G04170, AT1G33785, AT5G59860, AT1G26208, TLP5, AT5G34835, AT3G12650, AT5G59330, AT1G73480, AT1G01570, AT5G42905, AT3G11960, ENODL12, AT5G32072, AT4G35725, AT2G45840, AT4G23520, AT5G64420, ACBP3,
AT2G16960, ASPG1, ABCB27, AT5G11960, AT2G45930, KAO2, AT1G43660, AT1G76370, AT4G06481, AT2G42040, MIR406, AT1G01180, LTP6, AT1G23950, AT3G31970, DJ1C, IAMT1, AT3G30418, AT4G18180, AT5G37650, AT1G20250, ATX2, AT2G41580, AT1G72130, AT3G48480,
AT1G57860, AT2G10602, AT4G20920, AT4G39960, AT2G15440, AT1G27420, AT1G71870, UND, AT1G43020, AT1G78250, AT2G01800, RIP4, AT3G04840, AT1G60590, AT1G63205, AT5G06634, AT4G26255, AT1G80440, AT3G43654, AT2G17590, AT1G22540, NPSN11, AT4G07915, ACX6, RDR2,
AT5G35960, AT1G42525, ARG1, AT1G45063, SDD1, AT3G61898, AT4G33160, AT5G60050, UGT71C2, AT1G20070, VHA-A1, AT4G07390, GH3.1, AT1G67660, FOLB2, AT3G28650, AT2G25730, AT2G10800, AT4G31030, eIFiso4G2, AT2G07530, AT5G41530, CYP707A3, RHS14, AT2G45780,
AT1G48800, AT1G70160, AT4G04290, AT1G36680, AT5G22270, BEN1, AT1G13190, CYP81D3, SK19, AT4G32378, AT3G11230, AT4G22000, AT4G19930, AT2G25220, AT3G04230, AT2G33620, AT4G08210, AT4G12830, CYCA1;1, CNX5, RPA70D, AT1G37045, AT3G61113, AT3G19370, AT5G61880,
AT1G60995, DCP5, AT1G36390, AT1G18735, AT4G23500, JAZ1, AT1G24733, AT1G54880, AT5G50012, AT4G01455, AT2G32790, AT2G24513, AT4G18815, MYB119, KCS21, AT2G43795, AT3G11580, AT5G07900, AT3G52302, AT5G31804, GATA2, PAP13, AT2G10110, LSM1A, JKD,
3BETAHSD/D1, MLO12, AT5G20430, AT2G12970, CYP98A9, AT1G31380, ARAC9, AT3G30436, AT3G57250, AT3G48650, AT1G60070, AT5G09240, AT1G16270, AT1G26660, EXO84B, AT5G33421, G6PD6, BAT5, AT3G24670, AT3G13410, AT3G56180, PLAT3, AT1G20820, TOPP4, LOS4,
AT4G09090, RAV1, AT3G43290, SHA1, AT5G62150, AT1G27752, AT5G33259, AT3G47170, AT4G00350, AT3G54550, AT1G53110, HSP93-III, TOC33, NF-YC8, AT3G23060, AT3G32047, COBL10, AT1G74990, PMT2, AT4G35320, HDG4, AT5G27530, AT1G42888, COR27, AT1G32740,
COX17, AT4G23670, AT3G28350, PDE135, AT2G41620, AIR1, ATM1, AT5G38570, AT5G05010, WRKY65, AT5G55790, PBE1, AT1G06170, HSBP, EXO70G1, PP2C52, CYP72A14, KOB1, PEX1, TGA1, AT2G06350, NF-YA3, AT1G10280, AT5G56369, AT3G03000,
CRK7, AT3G50940, ASHH3, RKP, ASPGB1, AGL8, AT4G27930, AT4G20800, AT1G14450, BGLU33, AT4G17998, AT1G05270, AT3G33103, AT2G21690, TBL18, AT5G39365, AT2G19780, CAX6, SAHH2, SUC2, PDLP4, AT1G23940, AT5G67610, AT5G38440, AT2G02060,
AT3G03460, AT4G11020, GATA27, AT3G55550, PLP6, AT4G05620, SRS5, AT1G12540, AT5G08650, AT1G63960, AT4G17680, RGD3, AT4G07944, AT4G10300, AT5G48385, Prx37, AT5G15660, ACA8, AT4G22060, HXK1, AT1G21286, SDE5, OFP13, AT2G23149, AT1G36730,
AT5G19170, AT5G56890, XERICO, AT4G00238, HMGA, AT4G09587, AT3G04903, DOT5, AT5G45650, AT4G10410, AT4G03420, SCAR2, AT5G41320, AT1G55928, AT1G58055, AT3G59260, AT3G46110, CYSD2, AT4G18590, AT2G03935, AT4G04190, ANN6, MAKR5, AT5G36300, AT4G32800,
WRKY64, EDA12, LPPepsilon1, HCF173, AT4G08485, AT1G25375, AT1G23770, AT3G58590, SPK1, AT3G13160, AT1G43030, ECT2, AT3G47590, AT1G76800, FBA2, AT2G46308, AT2G35680, AT1G57550, TPL, IDD7, RBOHD, NAC086, AT1G49475, bZIP3, AT3G23090,
AT1G27930, AT4G13130, AT5G14350, RLK, EMB3111, AT1G15430, AT3G44240, AT3G46410, CDS5, AT4G15056, AT1G51290, AT3G46690, AT4G17660, SSP5, AT5G67640, ABCG29, AT2G32490, URH1, AT1G33700, BZO2H3, AT3G27610, AT3G22850, HB5, AT3G19440, AT1G66480,
AT2G20350, AT1G19390, AT1G02380, PGM3, AT3G49640, AT4G11040, AT4G38040, AT1G78450, AT5G04670, AT5G09850, SWI1, GSTF7, WRKY50, AT5G02920, CNGC8, GA1, AT1G31780, AT1G29290, AT4G01230, FER1, PLP1, AGL18, AT5G42500, AT2G16540, BGAL12,
UBC4, WAG1, ASA1, AT1G15002, GLY2, AT4G34500, AT3G58390, PDLP1, RLP9, TLP10, AT1G61780, AT1G03070, AT3G28040, AT1G63295, IQD31, CYCB2;3, AT5G25500, AT2G07620, ARR3, AT2G11030, AT4G08347, AT5G03090, CIPK5, AT1G31772, YSL7,
NUDX26, AT1G55625, AT1G52310, AT5G37130, AT5G39670, AT1G02650, AT3G49490, AT5G49140, AT5G46390, AT3G25700, AT1G33750, AT1G07985, TCP-1, EMB1691, AFB2, AT1G10747, ATMIN7, AT1G34545, AT2G34590, DTA4, AT3G50640, AT5G53380, ROP10, AT3G43110, CCT1,
AT2G10965, CYP79A4P, AT5G37450, AT3G10950, AT2G41920, MKK9, AT5G44470, AT1G12630, LSH10, MYB24, AT1G31760, JMT, ABCG37, RLP45, AT4G39195, THY-2, RPN10, TTL4, GRXS13, AT4G18692, AT3G43546, AT4G19860, RCE1, AT2G28280, AT2G37840,
AT1G68470, CRK33, AT1G26320, RLM3, AT3G10900, AT1G06060, AT2G10910, AT1G29600, GGPS6, AT1G59790, RL1, GLIP3, AT2G24360, NUDT21, RCY1, AT1G49140, PAD4, AT3G14710, BAG2, CYP81D4, AT1G67400, AT1G72200, ACBP2, AT5G24318, AT1G49250,
AT1G70550, AT3G55650, AT3G62280, CM3, AT3G59580, AT3G29075, ABCA4, CHX27, AT3G56130, SCRL14, AT2G13273, AT2G03240, AT1G66070, AT3G43540, AT1G13970, AT3G29680, EXPB6, LAX1, AT1G31050, AT3G25790, AT1G71528, MEE16, THAS1, AT3G43000, AT5G47420,
AT2G31945, AT1G19470, AT4G11745, AT1G36320, AT2G07150, AT1G12660, MIR169i, AT4G23370, AT5G52500, AT3G51220, SK8, FAH1, AT5G43870, AT5G26730, AT5G42620, SLAH4, GSL05, NAC3, AT5G51795, AT1G64500, AT3G32032, AT3G45245, ATM, NTH2, AT5G29060,
TBL27, GLP6, AT1G24148, ULP1D, AtHB23, SFR2, AT1G21830, AT4G10220, AT1G34100, AT3G23770, AT5G15180, AT1G31540, AT5G54067, AT4G14900, TIC, AT4G28000, AT4G21360, AT5G52882, AT5G29210, AT1G63470, AT3G43040, AT1G01073, AME3, AT1G50690, MUTE,
PMEPCRA, AT5G61360, AT2G17500, MYB15, AT1G21050, AT4G22560, ATP-PRT2, AT5G52270, AT5G22930, AT5G36125, PMD1, AT1G59690, AT4G34320, AT5G28262, AT4G32375, RNS1, AT1G72010, UMAMIT17, AT5G02000, AT4G17310, AT5G43310, AT3G51280, AT3G24530, AT2G07020, AT4G23515,
AT3G24480, AT4G34600, SGS3, XIH, AT3G49550, OST1, AT3G45050, AT1G53190, AT2G31218, AT4G22620, AT1G05340, HINT4, AT2G11240, ATG2, AT3G45120, XTH29, IQD1, AT3G44262, AT2G06296, AT1G33930, AT1G22720, AT4G07790, CYP706A4, AT3G57120, AT4G16240,
SHV3, AT2G37370, SEC1B, VATG3, ERF-1, AT4G10890, AT1G70130, RABA5b, AT4G08593, AAR3, AT5G57126, ATSDI1, IDD5, CPK19, HAP8, AT1G25530, AT1G15250, ZW9, AT5G10710, RPA70B, SRS7, AT5G50340, AT3G43572, EP3, AT1G48010,
PP2-A4, AT4G08967, AT5G63240, AT1G76010, HDS, AT2G07310, bZIP7, MYB60, AT2G36680, ASL9, AT5G44090, UGT80B1, AT5G47620, AT2G26800, AT3G50376, AT2G32788, AT3G44760, MLP31, ALAAT2, IPP1, PAB6, AT1G51110, FRO7, AT3G55700, AT4G33740,
AT2G35030, ORTHL, AT1G75370, AT3G30790, AT1G79890, PUT4, RALFL4, AT2G38920, AT1G12530, HSP60-2, AT2G34510, RSU1, TMN7, AT3G25720, AT3G50790, BTF3, AT5G24350, CYCD3;3, AT3G49970, AT1G72410, ETO1, AT1G78230, MC4, BR6OX1, ABCC1,
AT4G19239, AT1G34360, AT4G16146, AT4G07806, AT5G34602, AT1G76510, AT5G47570, IQD27, ANAC087, AT2G03010, AT4G35370, AT3G17570, AT3G27473, XYP1, EDA31, MSH1, PRS3, SMG7, AT4G32950, AT4G14620, AT1G67720, PRP4, AT5G14130, AT4G09300, AT4G31410,
AT4G10030, AT5G64690, AT2G15840, AT1G64065, SCL14, RPS6, AT1G25500, CLE42, AT5G53230, RAX2, AT5G54090, CYP87A2, AT2G34170, AT2G41840, AT4G39190, AT1G48430, UBP25, AT1G28570, AT1G36700, AT3G04980, AT5G49746, AT3G26486, AT1G20910, EXO70C1, AT2G36724,
AT4G39420, AT2G30220, AT2G11670, AT5G26790, CAX7, CYCB2;1, AT2G22370, AT1G75180, AT1G09470, NRAMP2, AT5G44170, AT1G33709, AT3G15940, AT1G42420, AT1G52110, HST, BOR5, J11, AT5G09370, AT4G34555, BGAL8, AT3G45770, AT2G34150, AT5G42660, AT3G30214,
PRORP2, AT3G50200, PDE329, AT5G38250, SNL5, AT2G18940, AT5G08240, MIR169f, AT2G16140, AT1G74150, AT2G22155, GPAT2, AIRP1, AT5G26080, AT1G50080, AT1G54920, AT1G49440, AT3G22910, HSL1, AT5G28675, HTA7, AT3G32031, AT5G45950, AT5G60250, AT3G28865,
ROC4, AT1G58120, AT4G03310, AT4G37682, AT5G03390, SBT4.13, AT2G31820, BBX31, AT1G30820, PI-4KBETA2, AT4G24130, AGL51, CYP71A19, SPD1, PARVUS, AT5G26345, QUA1, AT3G29738, AT3G05540, AT5G38130, AT5G53030, FIM1, AT5G25200, AT1G10900, AT1G17360,
AT-HSFB2B, AT5G24710, AUR1, NTF2A, AT1G78890, AT5G55060, AT5G66650, AT5G24210, GATA12, AT1G23200, AT3G48140, AT3G13340, AT3G63233, HMA1, AT2G39851, AT3G05570, MIR156c, AT2G35120, AT5G33330, AT1G47765, AT1G22065, AT4G22720, CAF1, AT2G15271, AT1G69080,
ACD2, LSU4, AT4G18570, VIN3, EMB2107, AT3G04970, AT2G12855, AT5G28253, PIP5K9, AT3G63210, SDR3, MYB54, AT5G35580, AT1G49715, AT4G17080, AT1G02610, SMP1, AT2G19802, HTR12, AT1G48580, GT13, AT4G26790, LOX4, RUS6, AT5G29629,
SUP, MCCA, GMI1, AT4G11770, AT3G21140, AT1G13500, AT5G09480, AT3G61010, COPT2, MPK5, AT1G62981, ATCSLA15, CSLC5, AT1G57740, CYP96A8, AT2G15380, AT2G11390, AT3G25610, AT3G45160, AT3G11745, WRKY54, WRKY7, AT4G03920, HSP70, AT2G28080,
TXR1, AT3G25795, AT3G42660, AT1G19030, AT5G64170, AT2G30310, AT4G31980, AT3G14580, PP2-A9, TAF5, RALFL30, CSLA01, DHS, PRA7, MIR395d, DUF 10, AT5G43066, AT1G26200, AT3G05220, AT3G33163, AT5G34780, AT4G20290, PP2-B11, AT1G20920, AT3G47295,
AT3G27900, CARB, AT1G80133, ckl8, AGL56, AT2G23840, AT5G41180, AT3G51730, BGAL5, AT3G14030, AT5G22280, AT5G05280, AT1G35780, AT1G37080, AT4G37409, AT2G36730, TRM34, AT3G42420, AT3G43583, AT3G49340, AT2G39160, AT1G47820, AT3G33070, AT5G32900, AT5G50910,
OXA1, AT1G64255, SDIR1, AT5G38000, OPT9, AGP9, CSR1, PAD3, AT1G21010, AT1G20770, AT4G39550, TIP1;3, AT2G19210, bZIP23, AT1G55660, AT5G34833, AT3G20380, PMT6, AT3G15935, SHM3, AT3G09000, AT2G11850, AT5G66440, AT4G00130, AT5G28765,
AT1G70782, PBC2, AT3G24535, AT5G02090, HDR, AT3G41979, ATCTH, PFK6, AT1G31910, AT3G23650, AT1G26930, AT5G26250, AT1G16230, TPS13, AT1G28620, AT3G13660, AT5G28190, LBD9, AT2G20560, REV, AT1G14240, AT2G10253, LBD20, SKP2B, AT4G07950,
EMB3103, AT3G48660, AT1G34420, AT1G14170, AT1G66830, AT5G20200, AT1G62935, AT4G09468, CSLC6, AT5G40316, MYB0, AT5G28980, AT1G13608, ALPHA DOX2, PIA1, AT5G59613, PDIL1-5, AT1G23650, AT3G44150, AT4G29100, AT3G50730, SYP72, BGAL1, AT1G26270, CYP71B23,
RUS5, AT5G42470, AT1G23580, AT1G64385, FAR1, AT1G77932, AT5G18370, AT5G35300, MIR844, AT4G18660, IMS2, AT4G19633, AXR1, PDF1.5, ATCSLC08, AT5G15022, AT2G37200, AT4G03590, AT5G13560, AT1G65483, AT1G30260, MYB79, ARR11, AT5G26330, AT1G51790,
AT3G48460, SCRL25, AT5G38005, CYP705A2, AT1G26940, AT2G46640, NSL1, AT5G25930, AT1G10980, AT5G61260, AT1G77580, AT3G05910, WOX13, CPSF30, AT1G80510, AT1G62550, AT4G20930, AT5G29580, AT5G36280, AT5G54200, NPQ6, AT3G43710, AT3G03790, AT1G03440, AT3G59750,
AT1G52060, NF-YB7, EMB3006, SAG29, AT5G13760, AT3G30150, ATBETAFRUCT4, AT2G27710, AT3G06670, CLE11, TBL43, AT5G06590, AT5G35930, LAC2, AT5G32487, AFH14, AT3G48240, AT5G53570, AT4G32330, PHV, AT3G03826, CYP89A2, AT1G58320, AT5G25850, PR5,
AT5G35290, MIR396a, AT1G56605, PPI1, AT3G15760, SLP3, AT5G13181, AT2G05845, ALMT6, AT4G09440, AT2G05294, IP5PII, AT1G65750, AT5G18910, VSR1, AT1G31163, AT1G14600, WOX12, PES2, TAA1, AT5G56530, AT4G09313, AGP25, AT1G47370, AT4G09644,
WNK5, AT5G38344, MAF5, AT3G56408, AT5G58660, AT5G36130, AT2G18310, AT1G28280, AT5G12300, AT1G61890, AT4G19045, AT3G06270, AT1G30925, AT5G04020, PTR2, AT4G05594, OPT7, AT1G51050, AT1G70630, AT1G72430, HOS15, G4, SCRL12, AT3G24420, HSP91,
ECP63, AT4G24440, AT5G15700, AT1G68410, DOT2, AT2G07200, AGL83, AT5G31702, AT2G35830, AT1G02070, AT1G11170, AT2G31040, AT2G05060, AT5G23035, AT1G59950, AT1G20735, AT4G06700, GSTU5, AT5G66780, AT3G12900, PLL3, TBL10, AT1G19330, NAC1, AT1G57850,
ARO3, GILP, AT3G07810, AT1G24510, AT1G48095, SULTR3;1, AT3G42535, AT4G36850, EMB2247, AT4G33840, AT3G10526, AT2G32140, AT5G19230, AT5G39095, AT5G46600, AT2G01580, RHS16, AT4G09060, RALFL27, EDA6, AT3G02555, AT4G03824, AT3G45180, AT5G26360, VEL3,
AT5G23700, AT3G42900, AT2G12170, VAMP724, AT3G32022, AT1G03290, AT5G02550, AT5G15190, AT5G54010, LAS1, AT1G36140, AT5G63170, AT1G06148, AT4G15080, AT5G52960, UXS1, HB28, AT3G28280, AT1G36530, CYP96A9, AT4G23895, AT3G05155, TSK, NRT2:1, AT1G35840,
GRF3, SYP112, AT4G19750, AT5G14510, ATK2, AT1G49900, AT5G65676, AT5G09630, ATL2, HBI1, AT1G66870, BBX29, AT4G15830, AT5G66530, AT1G51230, emb1507, MIR169n, AT3G51990, AT3G42386, ARR7, AT1G74320, AT5G35800, RAD23C, AT4G30090, AGP14,
AT5G51360, AT3G08990, CYP89A6, AT2G46140, AT5G04045, AT5G54300, SZF1, AT3G24020, AT3G04050, CLE44, AT5G46310, CLL1, AT1G14570, PP2A-3, AT2G43140, AT1G40105, AT3G55665, AT5G67460, AT2G10990, IDD16, APRL5, AT1G23710, ABCI11, PGR7, SCRL23,
SSL1, AT3G09385, AT1G32530, AT5G45240, AT3G23190, AT3G30120, AT1G66310, AT4G25400, AT2G14860, JAG, AT5G28523, AT5G21900, AT1G31093, AT3G49800, MLP423, AT5G04120, MIR868, DML2, emb1138, MYB78, AT3G32904, AT3G20340, CYP706A7, NAC012, AT2G18890,
XRCC4, AT5G53320, AT5G41505, AT5G40545, AT1G36510, AT2G14910, AT1G16670, NAC005, AT2G27505, AT2G12650, AT1G68140, MYB305, AT2G39210, AT2G42005, APG5, AT5G37540, AT5G33386, BSK9, AT5G56710, AT5G67040, PP2A, AT2G45500, AT5G10980, AT2G28410, AT2G01990,
ABCC11, AGP2, AT3G04990, AT1G79510, AT3G15070, AT3G04170, AT3G17626, TOM2A, AT3G01328, AT3G42050, LTP12, AT3G43573, AT4G37290, PRP40A, NUDT17, AT3G48195, LpxK, AT3G05160, AT1G75530, LTP, AT1G56233, TIFY7, AT1G73655, AT4G24025, ENODL4,
RAD51C, GGT1, RTFL1, AT4G12780, PCK1, AT3G03100, AT1G23074, AT4G17565, AT1G65160, AT3G29800, AT3G42803, AT4G11310, ALY4, AGL55, MAX2, AT1G42520, AT3G28170, AT4G20150, AT3G52490, AT5G35416, BUBR1, AT5G02660, WRKY38, AT4G13400, AT4G06596,
GSTF10, AT1G79300, ASP3, AT1G70020, TFL2, AT5G25955, AT3G57157, AT5G46170, AT5G15280, SK 11, AT5G62570, BME3, AT1G76470, JAL23, AT5G14410, FLP, AT3G57900, AT4G39360, AT3G05950, cPT8, AT5G67510, TOP6B, MYB88, PIN5, AT2G38410,
AT1G04650, AT4G03063, CPK14, ISA3, PFK4, AT5G12010, MYB14, AT5G16900, AT5G24070, AT3G04250, AT3G21330, AT5G39350, KNAT6, AT3G27906, SNRK2.4, CJD1, AT1G64610, AT2G21580, AT5G27730, AT1G53420, AT4G06639, IDA, INDH, GTG1, AT1G30814,
AT5G39590, GBF1, PLDEPSILON, ASG1, TRY, ENODL14, MSH6, AT5G51580, AT5G13070, RALFL8, TRO, AT1G46552, AT2G19910, AT5G05200, AT1G78460, MEE20, AT5G38380, AT1G70390, AT3G10350, AT3G26380, AT5G60070, AT3G42140, AT1G61740, GDU3, AT1G22403,
AT4G30825, AT1G61150, AT1G70400, AT1G51030, AT1G18745, AT3G13250, AT3G25660, AT4G02800, AT2G24650, AT1G31270, AT1G22630, AT1G06710, AT1G43145, RAD51B, U49.1, AT4G05523, SC3, ARP1, AT3G11160, AT2G28790, AT2G13580, AT1G48120, AT1G64310, HB-8, GIL1,
AT5G16950, PAP16, AT4G08250, PUB19, AT1G76185, AT2G03510, WRKY3, AT5G22450, AT5G51812, AT1G47970, AT5G30584, AT3G23040, cpHsc70-2, emb1974, AT5G37960, WOX5, AT3G56890, AT5G07770, AT3G28820, AT2G29065, AT1G57590, MRB1, AT5G52901, AT5G20370, AT1G34060,
SPI, AT4G32190, AT5G22970, AT1G36220, AT1G09195, AT3G16660, AT5G24340, AT1G54620, CWINV5, UGT78D2, AT4G02620, AT3G29572, TIM8, AT5G50801, AT3G09680, AT2G24285, AT5G35710, CHX21, AT1G35980, SKS6, GSH1, AT4G30400, PAB8, UGE1, AT1G59725,
AT2G37100, BRXL1, HSFA1E, HA4, AT5G46000, RBP47C', AT4G10140, AT5G17830, AT3G53810, AT5G25305, AT4G26365, SBT4.12, AT5G45190, PFA-DSP2, AT1G33110, AT4G15242, AT3G42110, AT5G32678, RPS14, NAC001, AT5G27760, AT2G14200, AT2G01440, MET18, AT1G06070,
AT1G70750, AT5G55330, AT3G05741, AT4G13990, AT3G55710, AT2G24617, AT5G45500, AT1G64470, AT5G39520, MIR167c, AT1G61770, ZTL, AT1G70150, ATXR2, AT1G01320, AT1G66290, AT5G03880, Fes1A, AT5G34696, BRG1, AT1G73860, RR23, TUA6, AT5G28824, IAA13,
AT3G21910, GAUT11, AT4G06510, AT1G07920, AT3G47180, AT3G24260, AT3G56160, AT4G06670, SRC2, AT2G39630, AT5G58950, AT1G11320, AT3G43726, CPL4, AGL90, AT2G10611, A/N-InvC, HIRA, XTH7, AT2G01913, VAR3, AT5G05598, AT3G06610, AT1G63840, AT5G50220,
GDI1, AT1G02020, MIR166d, AT3G22345, AT1G20550, AT5G28830, CRK12, AT4G06521, AT1G51175, AT1G67880, AT1G76350, AT1G14040, ABCC7, AT4G38070, AT3G49790, AT2G40995, AT5G13845, TSB2, AT5G47730, AT2G35040, IMD1, AT3G54580, AT1G14120, SFP2, AT3G30733,
MYB31, ZIGA4, SUVH7, RPF2, AGL12, AT5G17570, SHV2, AT5G39490, XTH33, FER2, AT4G08610, AT1G49000, AT2G34700, LCL1, AT3G58920, AT5G18630, UGT76B1, UMAMIT36, AT1G20310, WTF9, RBE, AT1G71110, BSM, CAM1, AT3G11450,
AT5G14690, AT1G22480, AT2G42460, AT5G29646, HEC2, AT2G21235, PAA1, AT3G48380, AT1G56520, MIR426, AT3G56760, RCD1, AT3G43910, CYP705A3, AT1G23130, PRPL28, AT2G38100, BCAT4, TH9, AGO9, AT3G19540, AT5G54920, PTAC12, AT4G25870, AT5G51590,
AT4G11970, AT5G50011, ADF9, PYL13, GSTU15, AT5G40790, SOBER1, MUB1, PMDH1, LPAT2, AT5G05350, AT4G06525, AT2G32210, AT2G07420, AGP24, AT3G30430, AT3G53965, AT1G33120, SP1L4, AT5G47480, AFP3, SSP4, AT2G27270, AT1G29020, AT1G43575,
CYSB, AT1G06690, AT2G16830, AT4G01140, AT1G75388, WES1, AT1G46624, AT5G62576, NAC067, ARF9, STP12, AT4G31810, AT5G03820, NRPA1, AT4G08096, TIP4;1, VGD1, AT2G13740, AT2G11485, AT1G70944, AT5G48460, AT5G60430, AT1G31040, PDIL2-3, AT1G53210,
AT5G10830, CSLE1, AT3G29110, AT3G44264, AT2G15330, DOF2, MIR417, ATL5, AT4G08151, AT5G37890, AT3G44780, GASA4, AT1G65250, AT1G75730, AT3G27968, AT4G25330, SCR, MYB98, ECA4, RR12, AT2G17190, AT3G22560, AT2G20620, SUC1, AT3G30281,
AT5G46970, AT4G22770, AT5G44010, FH4, AT4G34400, RSW3, E13L3, ABCF5, MYB27, UBP27, PUB14, RD21A, AT1G14930, CSP3, AT4G37440, AT4G12130, NGA3, AT1G78910, AT1G21060, AT5G48750, MYB112, AT1G69130, MDHAR, LURE1.6, PLDALPHA2,
WRR4, LBD5, AT5G48605, VPS60.2, PMT1, BLI, KRP2, AT4G14000, AT1G17615, AT4G01980, MORF3, AT1G15415, AT3G54000, AT5G26114, LBD7, AT3G08600, AT3G24675, AT3G51270, AT1G27580, LTP5, SPL14, AT2G05642, AT1G09500, ALB1, AT1G16770,
AT5G57570, AT1G55030, AT2G38610, AT5G02520, AT2G20100, AT3G02890, SQE3, AT1G69890, AT4G12980, AT4G17830, HAT2, SBE2.1, AT4G32700, LYK2, AT5G17840, AT3G22020, GSO2, AT3G54830, AT2G07360, AT4G19550, THE1, AT3G32964, ATRPAC42, AT2G17556, AT5G03930,
AT5G03285, AT2G06500, RNEE/G, AT2G24060, TET3, AT5G57790, GA20OX2, AT5G23100, AT4G15545, AT2G46690, MKP1, CYP86A2, AT5G59260, MIR779, RAN1, AT4G18530, IQD6, TTL1, AT3G28480, AT2G43141, AT5G54370, RTFL15, AT2G26500, PDK, AT1G79260,
TPK1, PCS1, AT5G04235, AT5G12930, scpl23, LGT9, AT2G32870, AT5G66455, AT5G52965, AT5G51300, AT1G28080, NFU4, AT1G29630, APT3, AT4G37240, AT3G60750, BBD1, EXPA8, AT3G60420, AT2G13335, hemb2, AT1G35210, AT1G56690, AT1G26410, AT4G38520,
AT3G56510, AT4G02325, AT3G14100, AT1G19960, AT2G16010, AT3G22415, AT5G18150, ATTPS6, AT1G29220, AT3G07730, AT1G33600, CYP82G1, AT5G19490, AT1G60900, AT1G48610, AT1G54950, AT2G01920, AT3G01572, AT4G13970, MIR403, AT3G42047, AT1G77250, PUB15, RHS8, TOC159,
AT2G05680, AT5G38314, VPS28-2, AT2G31335, PMAT2, AT5G62623, AT1G26130, AT5G33432, HSFA6B, ATWHY2, RTFL8, AT3G19184, MYC2, AT3G50230, HEXO3, bHLH121, AT3G58140, AT1G62978, AT1G01640, AT1G42393, AT3G60040, AT2G16630, CYP96A1, AT3G15380, WAK2,
AT5G15560, BBX21, MIR824, AT5G05657, AT3G01160, AT5G28919, AT5G09876, VPS2.2, AT3G52790, AT1G05640, LSU2, AT3G50130, AGL87, AT4G02760, AT3G55910, AT4G08990, AT1G13370, AT3G27884, AT3G22490, UVR8, DTX1, LBD35, AT5G40595, CKL2, AT5G22080,
AT1G55175, TYRDC, NET1A, AT3G01750, SOX, AT1G28135, AT2G07070, AT2G45910, UMAMIT32, SIZ1, SDP1, NIC3, AT4G00390, AT3G06200, AT5G17590, AT2G33793, AT3G59910, AT4G11210, JAZ5, AT4G02190, AT2G41380, AT2G16050, AT1G34610, AT1G29060, AMI1,
AT4G19530, LBO1, COPT3, WAKL3, AT1G76460, AT2G16860, AT5G41020, AT2G34010, GALT1, BBX19, AT1G43180, emb2737, BPC1, AT2G42100, AT2G05020, AT1G05310, UBP15, AT3G44091, MEA, MIR159b, CPL3, AT4G06491, AT5G22555, Phox2, AT4G33080,
UGP1, AT3G47280, AT5G46020, AAE15, FKD1, CYP71B7, AT3G49925, AT1G49830, CRR2, AT5G08350, WNK8, PAS2, CPK4, AT4G07662, AT3G44035, XTH32, AT2G13126, AT5G37160, AT5G44820, DXPS3, AT5G45440, INO80, PUB23, AT4G19500, AT2G43890,
UGT72B3, AT5G55970, AT2G32360, AT5G65610, AT2G30890, SWEET11, VAMP711, WOX14, AT5G45920, AT2G37700, DUF2, TMT2, AT2G25720, AT4G21903, AT3G49070, AT4G29560, AT1G30090, LCR25, AT5G52580, AT5G25940, AT5G08510, AT1G70470, AT2G31720, AT2G01680, AT4G00560,
CYP71B11, AT2G23650, AT3G20557, AT3G42557, TOE3, AT5G10278, ROPGEF3, AT4G37180, AT2G23890, AT1G67120, AT1G44510, AT4G09560, UBC14, AT4G38120, ROPGEF11, BRCC36A, CNGC15, ZIP9, AT5G28821, AMK2, AT5G03750, AT3G19055, TZP, AT1G54380, WRKY24,
AT3G28490, BBX28, AT5G54350, AT2G04580, AT1G42530, AT1G28304, SK20, AT1G71320, AT5G27905, IAA30, AT3G24840, AT5G46950, CHR23, CYTC-2, AT1G27710, AT3G26130, AT2G16840, UCC2, AT1G13755, AT2G23960, AT1G04380, OBP4, PUB26, DAD2, AT1G35365,
SPP1, AT5G57210, ALDH2B4, AT1G63480, AT2G19710, AT1G12411, AT5G44060, AT4G20220, AT5G65340, AT3G32898, AT1G36570, ARFA1D, EBF2, BPEp, AT3G57785, AT3G03150, AT5G53240, AT5G28073, AT1G43900, MYB92, AT1G23230, AT4G24910, AT3G51620, FUR1, IREG2,
NHX8, AT5G35525, TINY2, UGT88A1, AT5G46820, RGXT3, LRR XI-23, CNGC1, AT1G77640, MIF2, AT1G72416, PAB1, AT2G15710, AT1G76360, AT1G61660, AT1G36100, RSL1, AT3G09160, AT1G67050, AT1G33500, PIT1, AT5G12320, TOM20-4, RAPTOR2, APPB1,
AT1G24250, AT4G39160, AT3G18600, AT1G34740, AT3G09730, CYP71A15, AT2G36200, GA3OX1, DREB2C, AT2G16575, AT2G05635, TRM25, AT5G57391, AT2G04925, ACS6, AT1G23724, AT4G40011, RPS18C, AT3G27390, AT3G25182, AT4G08022, AT5G48140, AT3G26010, AT4G37225, PHOS34,
BCAT-2, AT1G26921, AT5G43800, AT2G45730, AT1G60580, AT1G33860, MAG1, PP2CA, AT1G53430, AT2G22600, AT1G02570, AT1G33200, C/VIF1, HVA22H, AT4G33890, BAM6, AT3G50880, PRR3, AT3G29153, AT5G50130, AT5G11930, AT2G17477, AT1G11690, CYCD1;1, LPPbeta,
AT1G59865, EDM2, ACR4, AT1G06630, EDD1, TPS02, AT4G22870, AT1G63230, AT5G38510, AT4G04315, AT1G77930, AT1G25472, BGLU45, AT4G29033, DWF1, AT2G03955, Cand3, AT3G30703, TSD2, PHT1;3, XIE, AT5G52150, UCL1, AT2G04050, AT1G28390,
IQD29, AT2G17610, AT1G44674, AT3G17430, LTI78, AT1G31440, AT1G36960, AT3G22220, NAXT1, p24beta2, ERD10, CIPK7, AT1G26580, AT2G03505, AT5G01750, AT5G08560, AT1G35200, AT5G56410, TUF, PME31, UBQ12, AT5G22760, AT3G43270, MAP65-9, AT1G06200,
AT2G14095, SAR1, DRM3, AT1G21864, AAT1, UNE16, AT1G16180, ACHT3, AT1G20360, AT1G55220, ADF10, AT5G56865, MYB7, AT4G23120, LBD42, AT1G73950, AT1G45170, AT3G61721, emb1967, AT1G02700, TPPF, AT2G04220, AT2G48060, AT1G69860, AT3G17060,
SAP130a, AT2G37800, AT3G45620, AT1G55460, AT4G01380, EMB1030, AT2G17320, AT1G64540, C4H, AT5G19950, AT3G28850, AT4G35610, AT2G16190, AT5G58330, EXO70H3, MC6, AT3G26470, AT5G46871, AT2G33680, RNR1, AT4G05145, LBD39, CNGC19, AT4G21630, AT3G46260,
AT5G37610, AT2G03972, AT4G08868, AT2G03420, AMT1;2, AT2G20440, AT1G31250, CEST, AT1G11915, UBC22, AT1G28740, DIP2, COBL1, AT1G60630, AT5G06450, CB5-D, AT3G25810, CP29, AT3G53430, APS1, AT3G44630, FAF2, CYCB3;1, LRL2, ERF8,
AT3G43835, GID1A, DIM1B, AT1G27090, AT4G34760, AT4G05080, AT2G28680, ALDH7B4, SPPL3, PLAT1, AT5G55780, MYB13, AT5G22170, TPPD, AT5G26582, AT2G04120, AT4G35985, PSEUDOSRKA, SS3, AT1G64150, AT1G43000, AT3G58560, SDT, ARI8, HB34,
AT3G15480, AT5G01120, AT1G77992, CRK30, AT5G29031, AT5G16720, AT4G28330, AT2G17705, AT1G10720, PIR121, SPL4, bHLH34, AT4G05550, AT1G59722, AT4G07932, AT2G05715, MGD2, AT3G13965, AT1G07160, AT4G07934, NAP, AT2G30730, AT4G26550, SWEET12, AT5G02180,
AT2G07155, CDC48C, AT5G02140, AT5G04980, AT1G49380, AT1G50820, AT3G29830, AT2G14206, HRB1, AT1G75360, PRA1.F4, AT4G38940, ABCA1, CYP94D2, FAD3, AT4G01671, ENODL13, AG, AT5G18040, UBQ10, AT5G57150, CDI, AT2G44940, AT4G31430, AT1G62780,
AT1G35513, AT5G33399, AT5G10580, AT1G41840, AT1G51670, AS1, CYP96A3, RABG3c, LACS2, AT2G35570, AT4G25780, AT5G04860, AT3G17365, AT5G44575, MAN5, AT4G12917, AT5G01350, AT4G08657, AT1G23720, AT5G65300, AT5G37474, ENODL8, LBD25, SUS5, AT1G66300,
EXP3, AT4G26020, AT3G60210, MLO2, AT3G18230, AT1G72070, FER3, AT1G54320, AT3G15960, MYC3, AT5G53775, AT4G08033, AT4G03916, LUP1, AT2G01130, SIGA, AT1G36060, AT5G13917, AT2G10830, PLA-I{beta]2, AT4G02100, AT2G14590, AT2G28370, AT5G02460, AT2G26610

Transcription factor: AT5G60130
